PD084244
Homo sapiens, Probes & Drugs

Targets (4):
- CTSB (cathepsin B): biochemical pActivity 5.62
- CTSK (cathepsin K): biochemical pActivity 9.52
- CTSL (cathepsin L): biochemical pActivity 7.1
- CTSS (cathepsin S): biochemical pActivity 7.21
